# tRNA nucleoside ribose methylation

Organism: Gallus gallus
Source: Gene Ontology annotations
Aspect: biological process
Evidence codes: IBA biological aspect of ancestor; IEA electronic annotation; ISS sequence or structural similarity

The process that results in the modification of the sugar of a nucleoside in tRNA at the 2'O position.

Genes annotated directly (2):
- LOC416924 (thyroid adenoma-associated protein homolog): involved in, IBA
- THADA (THADA, armadillo repeat containing): involved in, IBA; IEA; ISS

Further genes annotated to more specific terms (1):
FTSJ1

Identifier: GO:0002128
Parent terms: is a tRNA methylation
Child terms with annotated genes: wobble position ribose methylation (1)
